NFKB2 (nuclear factor kappa B subunit 2) (part 2 of 3)
Homo sapiens, TFLink, small- and large-scale evidence

Targets, continued:
GPR137B, GPR141, GPR146, GPR15, GPR156, GPR157, GPR160, GPR17, GPR176, GPR18, GPR180, GPR19, GPR3, GPR55, GPR6, GPR84, GPR85, GPR88, GPS1, GPS2, GPSM2, GPSM3, GPT2, GPX1, GPX4,
GPX7, GRAMD1A, GRAMD1B, GRAMD1C, GRAMD2B, GRAP2, GRB2, GRB7, GREB1L, GREM2, GRHL1, GRHPR, GRIK4, GRIN2A, GRIN2C, GRIN3B, GRINA, GRIP1, GRIPAP1, GRK2, GRK3, GRK4, GRK5, GRK6, GRM1,
GRN, GRPEL1, GRPEL2, GRSF1, GRXCR2, GSAP, GSDMB, GSDMD, GSDME, GSE1, GSK3B, GSKIP, GSN, GSPT1, GSR, GSS, GSTA4, GSTCD, GSTK1, GSTM4, GSTO2, GSTP1, GSTZ1, GTF2A1, GTF2A2,
GTF2B, GTF2E1, GTF2E2, GTF2F1, GTF2F2, GTF2H1, GTF2H3, GTF2H4, GTF2H5, GTF2I, GTF2IRD1, GTF2IRD2B, GTF3A, GTF3C1, GTF3C2, GTF3C5, GTF3C6, GTPBP1, GTPBP10, GTPBP2, GTPBP3, GTPBP4, GTPBP6, GTSE1, GUCD1,
GUCY1A1, GUK1, GUSB, GVQW3, GXYLT1, GXYLT2, GYG1, GYPC, GYS1, GZF1, GZMH, GZMK, H1-0, H1-10, H1-2, H1-3, H1-5, H2AC11, H2AC12, H2AC14, H2AC18, H2AC20, H2AC21, H2AC25, H2AC4,
H2AC6, H2AC7, H2AX, H2AZ2, H2BC11, H2BC12, H2BC13, H2BC14, H2BC15, H2BC17, H2BC18, H2BC21, H2BC26, H2BC3, H2BC4, H2BC5, H2BC9, H3-3A, H3C1, H4C1, H6PD, HAAO, HABP4, HACD2, HACD3,
HACE1, HACL1, HADH, HADHA, HADHB, HAGH, HAGHL, HAL, HAPLN3, HAPSTR1, HARBI1, HARS1, HARS2, HASPIN, HAT1, HAUS1, HAUS2, HAUS3, HAUS4, HAUS5, HAUS6, HAUS8, HAVCR2, HAX1, HBE1,
HBEGF, HBP1, HBS1L, HCCS, HCFC1, HCFC1R1, HCFC2, HCLS1, HCN3, HCST, HDAC1, HDAC10, HDAC11, HDAC2, HDAC3, HDAC4, HDAC5, HDAC6, HDAC7, HDAC8, HDAC9, HDDC2, HDDC3, HDGF, HDGFL3,
HDHD2, HDHD3, HDIP1, HDLBP, HEATR1, HEATR3, HEATR6, HEBP2, HECA, HECTD2, HECTD3, HECTD4, HECW1, HECW2, HEG1, HELB, HELLS, HELQ, HELZ, HELZ2, HEMGN, HEMK1, HENMT1, HEPH, HERC1,
HERC3, HERC4, HERC5, HERC6, HERPUD1, HERPUD2, HES1, HES2, HES5, HES6, HEXA, HEXB, HEXD, HEXIM1, HEXIM2, HEY1, HEY2, HGFAC, HGH1, HGS, HGSNAT, HHAT, HHEX, HHIP, HHLA2,
HIBADH, HIBCH, HIC1, HID1, HIF1A, HIF1AN, HIF3A, HIGD1A, HIGD1C, HIKESHI, HILPDA, HINFP, HINT1, HINT2, HINT3, HIP1, HIPK1, HIPK2, HIPK3, HIRA, HIRIP3, HIVEP1, HIVEP2, HJURP, HJV,
HK1, HK2, HLA-A, HLA-B, HLA-C, HLA-DMB, HLA-DOA, HLA-DPA1, HLA-DQA1, HLA-DRA, HLA-F, HLCS, HLF, HLTF, HLX, HM13, HMBOX1, HMBS, HMG20A, HMG20B, HMGA1, HMGA2, HMGB1, HMGB2, HMGB3,
HMGCL, HMGCR, HMGCS1, HMGN1, HMGN2, HMGN4, HMGN5, HMGXB3, HMGXB4, HMMR, HMOX1, HMOX2, HMSD, HMX3, HNF1B, HNF4A, HNF4G, HNRNPA0, HNRNPA1, HNRNPA2B1, HNRNPA3, HNRNPAB, HNRNPC, HNRNPD, HNRNPDL,
HNRNPF, HNRNPH1, HNRNPH2, HNRNPH3, HNRNPK, HNRNPL, HNRNPLL, HNRNPM, HNRNPR, HNRNPU, HNRNPUL1, HNRNPUL2, HNRNPUL2-BSCL2, HOMER1, HOMER2, HOMER3, HOMEZ, HOOK2, HOPX, HORMAD2, HOXA1, HOXA11, HOXA13, HOXA6, HOXB13,
HOXB5, HOXB7, HOXB8, HOXC4, HOXD10, HOXD11, HP1BP3, HPCA, HPD, HPDL, HPF1, HPS1, HPS3, HPS4, HPS5, HPS6, HPX, HR, HRH1, HRH3, HROB, HS1BP3, HS2ST1, HS6ST1, HSBP1,
HSBP1L1, HSCB, HSD11B1, HSD11B1L, HSD11B2, HSD17B1, HSD17B11, HSD17B12, HSD17B14, HSD17B4, HSD17B6, HSD17B7, HSD17B8, HSDL1, HSDL2, HSF1, HSF2, HSF2BP, HSF4, HSH2D, HSP90AA1, HSP90AB1, HSP90B1, HSPA12A, HSPA14,
HSPA1A, HSPA1B, HSPA2, HSPA4, HSPA4L, HSPA5, HSPA6, HSPA8, HSPA9, HSPB1, HSPB6, HSPBAP1, HSPBP1, HSPD1, HSPE1, HSPE1-MOB4, HSPG2, HSPH1, HTATSF1, HTD2, HTR1A, HTR3B, HTR5A, HTR7, HTRA2,
HTT, HUWE1, HVCN1, HYAL2, HYAL3, HYAL4, HYCC1, HYCC2, HYKK, HYLS1, HYOU1, HYPK, IAH1, IARS1, IARS2, IBA57, IBSP, IBTK, ICA1L, ICAM1, ICAM2, ICAM3, ICAM4, ICAM5, ICE1,
ICE2, ICMT, ID1, ID2, ID3, IDE, IDH1, IDH2, IDH3A, IDH3B, IDI1, IDNK, IDO1, IDS, IER2, IER3, IER3IP1, IER5, IFFO2, IFI16, IFI27L1, IFI30, IFI35, IFI44, IFIH1,
IFIT2, IFIT3, IFIT5, IFITM1, IFNAR1, IFNAR2, IFNG, IFNGR1, IFNGR2, IFNL1, IFNLR1, IFRD1, IFRD2, IFT122, IFT140, IFT172, IFT20, IFT22, IFT25, IFT27, IFT38, IFT46, IFT52, IFT54, IFT56,
IFT57, IFT70A, IFT70B, IFT74, IFT80, IFT81, IFT88, IGDCC4, IGF1, IGF1R, IGF2, IGF2BP3, IGF2R, IGFBP6, IGFLR1, IGHMBP2, IGHV1-46, IGHV3-23, IGHV4-34, IGKC, IGKV1D-8, IGKV1OR2-108, IGLJ3, IGLV1-47, IGLV3-9,
IGLV4-60, IGLV4-69, IGLV8-61, IGSF22, IGSF3, IGSF9, IGSF9B, IKBIP, IKBKB, IKBKE, IKBKG, IKZF1, IKZF2, IKZF3, IKZF4, IKZF5, IL10, IL10RA, IL10RB, IL11RA, IL12A, IL12RB1, IL15, IL15RA, IL16,
IL17B, IL17RA, IL17RB, IL17RD, IL18R1, IL1B, IL1R1, IL20, IL21R, IL23A, IL23R, IL27RA, IL2RA, IL2RB, IL2RG, IL32, IL33R, IL34, IL36G, IL38, IL3RA, IL40, IL4I1, IL4R, IL5,
IL5RA, IL6, IL6ST, IL7, IL7R, ILDR1, ILDR2, ILF2, ILF3, ILK, ILKAP, ILRUN, IMMP1L, IMMP2L, IMP4, IMPA1, IMPDH1, IMPDH2, INAFM1, INAFM2, INCA1, ING1, ING2, ING3, ING5,
INHBE, INIP, INKA1, INKA2, INO80, INO80B, INO80B-WBP1, INO80C, INO80D, INO80E, INPP4B, INPP5A, INPP5B, INPP5D, INPP5E, INPP5F, INPP5K, INPPL1, INSIG1, INSIG2, INSM1, INSR, INTS1, INTS10, INTS11,
INTS12, INTS14, INTS15, INTS2, INTS3, INTS4, INTS5, INTS6, INTS8, INTS9, INTU, INVS, IP6K2, IPMK, IPO11, IPO13, IPO4, IPO5, IPO7, IPO8, IPO9, IPPK, IQCB1, IQCC, IQCE,
IQCF2, IQCH, IQCK, IQGAP1, IQGAP2, IQSEC1, IQUB, IRAG2, IRAK1, IRAK1BP1, IRAK2, IRAK4, IRF1, IRF2, IRF2BP1, IRF2BP2, IRF2BPL, IRF3, IRF4, IRF5, IRF7, IRF8, IRF9, IRGQ, IRS1,
IRX5, ISCA1, ISCA2, ISCU, ISG15, ISG20, ISG20L2, ISLR, ISLR2, ISOC1, ISOC2, IST1, ISX, ISY1, ITCH, ITFG1, ITGA1, ITGA3, ITGA4, ITGA5, ITGA7, ITGAD, ITGAE, ITGAL, ITGAX,
ITGB1, ITGB1BP1, ITGB2, ITGB3BP, ITGB4, ITGB5, ITGB6, ITGB7, ITGB8, ITIH1, ITIH3, ITK, ITM2C, ITPA, ITPK1, ITPKA, ITPKC, ITPR1, ITPR2, ITPR3, ITPRID2, ITPRIP, ITSN1, ITSN2, IVD,
IVL, IVNS1ABP, IWS1, IZUMO4, JADE1, JADE2, JAG1, JAK2, JAK3, JAKMIP1, JAKMIP2, JAM2, JAML, JARID2, JCAD, JDP2, JKAMP, JMJD1C, JMJD4, JMJD6, JMJD7, JMJD8, JMY, JOSD1, JOSD2,
JPH4, JPT1, JPT2, JRK, JRKL, JSRP1, JTB, JUN, JUNB, JUND, JUP, KANK1, KANK2, KANSL1, KANSL1L, KANSL2, KANSL3, KANTR, KARS1, KAT2B, KAT5, KAT6A, KAT6B, KAT7, KATNA1,
KATNAL1, KATNB1, KATNBL1, KATNIP, KAZALD1, KBTBD2, KBTBD3, KBTBD6, KBTBD7, KBTBD8, KCNA1, KCNA2, KCNA6, KCNAB1, KCNAB2, KCNB1, KCNB2, KCNC1, KCNC3, KCND1, KCNH1, KCNH2, KCNH4, KCNH5, KCNH6,
KCNH8, KCNIP2, KCNIP3, KCNIP4, KCNJ14, KCNJ4, KCNJ5-AS1, KCNK12, KCNMA1, KCNMB2, KCNMB3, KCNMB4, KCNN1, KCNN2, KCNN3, KCNN4, KCNQ2, KCNT1, KCTD1, KCTD10, KCTD11, KCTD12, KCTD13, KCTD16, KCTD17,
KCTD18, KCTD2, KCTD20, KCTD21, KCTD5, KCTD6, KCTD9, KDELR1, KDELR2, KDF1, KDM1A, KDM2A, KDM2B, KDM3A, KDM3B, KDM4B, KDM4C, KDM4D, KDM5A, KDM5B, KDM5C, KDM6A, KDM6B, KDM7A, KDM8,
KDSR, KEAP1, KHDC1, KHDC4, KHDRBS1, KHDRBS3, KHK, KHNYN, KHSRP, KIAA0040, KIAA0232, KIAA0319, KIAA0319L, KIAA0513, KIAA0586, KIAA0753, KIAA0825, KIAA0930, KIAA1143, KIAA1191, KIAA1217, KIAA1328, KIAA1549, KIAA1586, KIAA1671,
KIAA1958, KIAA2013, KIF11, KIF13A, KIF13B, KIF14, KIF15, KIF16B, KIF17, KIF18B, KIF1B, KIF1C, KIF20A, KIF20B, KIF21A, KIF21B, KIF22, KIF23, KIF26B, KIF27, KIF2A, KIF2C, KIF3A, KIF3B, KIF4A,
KIF5A, KIF5B, KIF9, KIFAP3, KIFBP, KIFC1, KIFC2, KIFC3, KIR3DX1, KIZ, KL, KLC1, KLC2, KLC4, KLF10, KLF11, KLF13, KLF16, KLF2, KLF6, KLF7, KLHDC1, KLHDC10, KLHDC2, KLHDC4,
KLHDC8A, KLHDC9, KLHL11, KLHL12, KLHL17, KLHL18, KLHL21, KLHL22, KLHL23, KLHL24, KLHL25, KLHL27, KLHL28, KLHL3, KLHL36, KLHL42, KLHL5, KLHL6, KLHL7, KLHL8, KLHL9, KLK1, KLK8, KLLN, KLRG1,
KMO, KMT2A, KMT2B, KMT2C, KMT2D, KMT2E, KMT5A, KMT5B, KMT5C, KNL1, KNOP1, KNTC1, KPNA1, KPNA2, KPNA3, KPNA4, KPNA5, KPNB1, KPTN, KRABD2, KRABD5, KRAS, KRCC1, KREMEN2, KRI1,
KRIT1, KRR1, KRT13, KRT2, KRT7, KRT8, KRT86, KRTAP10-6, KRTAP12-3, KRTAP20-1, KRTAP4-2, KRTAP9-6, KRTCAP2, KRTDAP, KSR1, KSR2, KTI12, KTN1, KXD1, KYAT1, L1CAM, L2HGDH, L3HYPDH, L3MBTL1, L3MBTL2,
L3MBTL4, LACC1, LACTB, LACTB2, LAGE3, LAIR1, LAMA2, LAMA3, LAMC1, LAMP1, LAMP3, LAMTOR1, LAMTOR2, LAMTOR4, LAMTOR5, LANCL2, LAP3, LAPTM4A, LARGE1, LARP1, LARP1B, LARP4, LARP7, LARS1, LARS2,
LAS1L, LASP1, LAT, LAT2, LATS1, LATS2, LAX1, LBH, LBHD1, LBR, LBX2, LCA5L, LCLAT1, LCMT1, LCMT2, LCN10, LCN15, LCN8, LCNL1, LCOR, LCORL, LCP1, LCP2, LDAH, LDB1,
LDHA, LDHAL6B, LDHB, LDLR, LDLRAD4, LDLRAP1, LECT2, LEF1, LEFTY1, LEKR1, LENG1, LENG8, LEO1, LEPR, LEPROT, LEPROTL1, LETM1, LETM2, LETMD1, LFNG, LGALS1, LGALS3, LGALSL, LGI4, LGMN,
LGR6, LHB, LHFPL2, LHFPL4, LHFPL5, LHFPL6, LHPP, LHX6, LIAS, LIAT1, LIG1, LIG4, LILRA1, LILRA2, LILRB1, LILRB4, LIMA1, LIMD1, LIMD2, LIME1, LIMK1, LIMK2, LIMS1, LIN37, LIN54,
LIN7B, LIN7C, LINC02694, LINC02898, LINC03040, LINGO1, LINS1, LIPA, LIPE, LIPT1, LIPT2, LITAF, LKAAEAR1, LLGL1, LLGL2, LLPH, LMAN1, LMAN2, LMAN2L, LMBR1, LMBRD1, LMBRD2, LMF1, LMF2, LMLN,
LMNA, LMNB1, LMNB2, LMNTD2, LMO4, LMO7DN, LMTK2, LNP1, LNPEP, LNX1, LNX2, LOC102724594, LOC441493, LOC730098, LONP1, LONP2, LONRF1, LONRF2, LOXL2, LOXL3, LPAR2, LPCAT1, LPCAT3, LPCAT4, LPGAT1,
LPIN1, LPIN2, LPIN3, LPP, LPXN, LRAT, LRBA, LRCH1, LRCH3, LRCH4, LRFN4, LRG1, LRIF1, LRIG1, LRIG2, LRIG3, LRIT1, LRMDA, LRP1, LRP10, LRP11, LRP12, LRP3, LRP4, LRP5L,
LRP6, LRP8, LRPAP1, LRPPRC, LRR1, LRRC1, LRRC14, LRRC14B, LRRC20, LRRC23, LRRC26, LRRC27, LRRC28, LRRC32, LRRC34, LRRC37A3, LRRC37B, LRRC3B, LRRC3C, LRRC40, LRRC41, LRRC42, LRRC43, LRRC45, LRRC46,
LRRC47, LRRC49, LRRC52, LRRC57, LRRC58, LRRC61, LRRC63, LRRC71, LRRC73, LRRC75B, LRRC8A, LRRC8B, LRRC8D, LRRCC1, LRRD1, LRRFIP1, LRRFIP2, LRRIQ1, LRRIQ3, LRRN4, LRRTM3, LRTM2, LRTOMT, LRWD1, LSG1,
LSM1, LSM10, LSM11, LSM12, LSM14A, LSM14B, LSM2, LSM4, LSM5, LSM6, LSM7, LSM8, LSP1, LSR, LSS, LTA, LTA4H, LTAP1, LTB, LTB4R2, LTBP1, LTBP2, LTBP3, LTBP4, LTN1,
LTO1, LTV1, LUC7L, LUC7L2, LUC7L3, LUZP1, LY75, LY86, LY9, LYAR, LYN, LYPD6B, LYPLA1, LYPLAL1, LYRM1, LYRM2, LYRM7, LYRM9, LYSET, LYSMD1, LYSMD2, LYSMD3, LYSMD4, LYST, LZIC,
LZTFL1, LZTR1, LZTS2, M1AP, M6PR, MACC1, MACF1, MACIR, MACO1, MACROD1, MACROH2A1, MAD1L1, MAD2L1, MAD2L1BP, MAD2L2, MADCAM1, MADD, MAEA, MAEL, MAF1, MAFA, MAFB, MAFF, MAFG, MAGEB1,
MAGED2, MAGI3, MAGIX, MAGOH, MAGOHB, MAGT1, MAIP1, MAJIN, MAK, MAK16, MAL2, MALL, MALSU1, MALT1, MAML1, MAML2, MAML3, MAN1A1, MAN1A2, MAN1B1, MAN1C1, MAN2A2, MAN2B1, MAN2C1, MANBA,
MANBAL, MANEA, MANEAL, MANF, MAP1A, MAP1LC3B, MAP1S, MAP2, MAP2K1, MAP2K2, MAP2K3, MAP2K6, MAP3K10, MAP3K11, MAP3K12, MAP3K13, MAP3K14, MAP3K2, MAP3K21, MAP3K3, MAP3K4, MAP3K5, MAP3K6, MAP3K7, MAP3K7CL,
MAP3K8, MAP3K9, MAP4, MAP4K1, MAP4K2, MAP4K3, MAP4K4, MAP4K5, MAP6D1, MAP7D1, MAP9, MAPDA, MAPK1, MAPK10, MAPK11, MAPK12, MAPK14, MAPK1IP1L, MAPK3, MAPK6, MAPK7, MAPK8, MAPK8IP1, MAPK8IP2, MAPK8IP3,
MAPK9, MAPKAP1, MAPKAPK2, MAPKAPK3, MAPKAPK5, MAPKBP1, MAPRE2, MAPT, MARCHF10, MARCHF2, MARCHF3, MARCHF5, MARCHF6, MARCHF7, MARCHF8, MARCHF9, MARCKS, MARCKSL1, MARCO, MARF1, MARK1, MARK2, MARK3, MARK4, MARS1,
MARVELD1, MASP1, MASP2, MAST1, MAST2, MAST3, MAST4, MASTL, MAT2A, MAT2B, MATCAP1, MATCAP2, MATN2, MATR3, MAU2, MAVS, MAX, MAZ, MB, MBD1, MBD2, MBD3, MBD3L1, MBD4, MBD5,
MBD6, MBIP, MBL2, MBLAC2, MBNL1, MBNL2, MBOAT1, MBOAT2, MBOAT7, MBP, MBTD1, MBTPS1, MC5R, MCAM, MCAT, MCC, MCCC1, MCCC2, MCEE, MCF2L2, MCFD2, MCIDAS, MCL1, MCM10, MCM2,
MCM3, MCM3AP, MCM5, MCM7, MCM8, MCMBP, MCMDC2, MCOLN1, MCOLN2, MCPH1, MCRIP1, MCRIP2, MCRS1, MCTP1, MCU, MCUR1, MDC1, MDFIC, MDH1, MDH2, MDM2, MDM4, MDN1, MDP1, ME1,
ME2, MEAF6, MEAK7, MECOM, MECP2, MECR, MED1, MED10, MED11, MED12, MED12L, MED13, MED13L, MED14, MED15, MED17, MED18, MED20, MED21, MED22, MED23, MED24, MED25, MED26, MED27,
MED28, MED29, MED30, MED31, MED4, MED6, MED7, MED9, MEF2A, MEF2B, MEF2C, MEF2D, MEGF8, MEGF9, MEI1, MEIOC, MEIS1, MEIS2, MELK, MELTF, MEMO1, MEN1, MEOX1, MESD, MEST,
METAP1, METAP1D, METAP2, METTL1, METTL13, METTL14, METTL16, METTL17, METTL18, METTL21A, METTL22, METTL23, METTL25, METTL25B, METTL26, METTL27, METTL2A, METTL2B, METTL3, METTL4, METTL5, METTL6, METTL8, METTL9, MEX3B,
MEX3C, MEX3D, MFAP3L, MFF, MFGE8, MFHAS1, MFN2, MFNG, MFSD11, MFSD12, MFSD6, MFSD6L, MGA, MGAT1, MGAT2, MGAT3, MGAT4A, MGAT4B, MGAT5, MGLL, MGME1, MGP, MGRN1, MGST2, MGST3,
MIA2, MIA3, MIB1, MIB2, MICAL1, MICAL2, MICAL3, MICALL1, MICALL2, MICB, MICOS10, MICOS10-NBL1, MICOS13, MICU1, MIDEAS, MIDN, MIEF1, MIEF2, MIEN1, MIER1, MIER3, MIF, MIF4GD, MIGA2, MIIP,
MIMS1, MINDY1, MINDY3, MINPP1, MIOS, MIPEP, MIR9-1HG, MIS12, MIS18A, MIS18BP1, MISFA, MISO1, MISP3, MITD1, MITF, MIX23, MKI67, MKKS, MKLN1, MKNK1, MKNK2, MKRN1, MKRN2, MKRN2OS, MKS1,
MLEC, MLF2, MLH1, MLH3, MLLT1, MLLT10, MLLT3, MLX, MLXIP, MLYCD, MMAA, MMAB, MMACHC, MMADHC, MMD, MMGT1, MMP11, MMP24OS, MMP25, MMP9, MMS19, MMS22L, MMUT, MNAT1, MND1,
MNDA, MNMIP1, MNT, MOAP1, MOB1A, MOB1B, MOB3A, MOB3C, MOB4, MOCOS, MOCS3, MOGAT2, MOGS, MOK, MON1A, MORC3, MORF4L1, MORF4L2, MORN4, MORN5, MOSMO, MOSPD2, MOSPD3, MOV10, MPC1,
MPC2, MPDU1, MPG, MPHOSPH10, MPHOSPH6, MPHOSPH8, MPHOSPH9, MPI, MPLKIP, MPND, MPP2, MPP4, MPP7, MPPE1, MPRIP, MPST, MPZL1, MPZL3, MR1, MRE11, MREG, MRFAP1, MRFAP1L1, MRI1, MRM1,
MRM2, MRM3, MRNIP, MROH1, MRPL1, MRPL10, MRPL11, MRPL12, MRPL13, MRPL14, MRPL15, MRPL16, MRPL17, MRPL18, MRPL19, MRPL2, MRPL20, MRPL21, MRPL22, MRPL24, MRPL28, MRPL3, MRPL30, MRPL32, MRPL34,
MRPL35, MRPL36, MRPL38, MRPL4, MRPL40, MRPL41, MRPL44, MRPL45, MRPL46, MRPL47, MRPL49, MRPL51, MRPL52, MRPL54, MRPL55, MRPL57, MRPL58, MRPL9, MRPS10, MRPS11, MRPS12, MRPS14, MRPS15, MRPS16, MRPS17,
MRPS18B, MRPS18C, MRPS2, MRPS23, MRPS24, MRPS25, MRPS26, MRPS27, MRPS28, MRPS30, MRPS31, MRPS33, MRPS34, MRPS35, MRPS5, MRPS6, MRPS7, MRPS9, MRRF, MRS2, MRTFA, MS4A1, MS4A10, MS4A14, MS4A6A,
MS4A6E, MS4A7, MSANTD2, MSANTD4, MSC, MSGN1, MSH3, MSH5, MSH6, MSI2, MSL1, MSL2, MSMO1, MSMP, MSRA, MSRB1, MSRB2, MSS51, MST1, MSTO1, MSX1, MT-CO1, MT-CO2, MT-CYB, MT-ND1,
MT-ND4, MT-ND4L, MT-ND5, MT2A, MT3, MTA2, MTA3, MTARC2, MTBP, MTCH1, MTCL2, MTCP1, MTDH, MTERF1, MTERF3, MTERF4, MTF1, MTF2, MTFR1, MTFR1L, MTFR2, MTG1, MTG2, MTHFD1L, MTHFD2,
MTHFD2L, MTHFR, MTHFS, MTHFSD, MTIF2, MTIF3, MTMR1, MTMR10, MTMR11, MTMR12, MTMR14, MTMR2, MTMR3, MTMR4, MTMR9, MTNAP1, MTOR, MTPAP, MTPN, MTR, MTRES1, MTREX, MTRF1, MTRF1L, MTRFR,
MTRNR2L1, MTRR, MTSS2, MTTP, MTUS1, MTX1, MTX2, MTX3, MUC1, MUC13, MUC17, MUC4, MUL1, MUS81, MVB12A, MVD, MVK, MVP, MX1, MX2, MXD1, MXD4, MXI1, MYADM, MYB,
MYBBP1A, MYBL1, MYBL2, MYBPC2, MYC, MYCBP, MYCBP2, MYCBPAP, MYCL, MYD88, MYEOV, MYG1, MYH10, MYH13, MYH9, MYL12A, MYL12B, MYL5, MYL6, MYL9, MYLIP, MYLK, MYLK3, MYMK, MYNN,
MYO15A, MYO15B, MYO18A, MYO18B, MYO19, MYO1B, MYO1C, MYO1D, MYO1F, MYO1G, MYO3B, MYO5A, MYO6, MYO9A, MYO9B, MYOCD, MYOF, MYOM1, MYORG, MYOZ3, MYPN, MYPOP, MYSM1, MZB1, MZF1,
MZT1, MZT2A, MZT2B, N4BP1, N4BP2, N4BP2L1, N4BP2L2, N4BP3, NAA15, NAA20, NAA25, NAA30, NAA35, NAA38, NAA40, NAA50, NAA60, NAA80, NAALAD2, NAALADL2, NAB1, NABP1, NABP2, NACC1, NACC2,
NADK, NADK2, NADSYN1, NAE1, NAF1, NAGA, NAGK, NAGLU, NAGPA, NAIF1, NAMPT, NANOS1, NANOS3, NANP, NANS, NAP1L1, NAP1L4, NAPA, NAPB, NAPEPLD, NAPG, NAPRT, NAPSA, NARF, NARS1,
NARS2, NASP, NAT10, NAT16, NAT9, NAV1, NAV2, NAXE, NBAS, NBEA, NBEAL1, NBEAL2, NBL1, NBN, NBPF1, NBPF11, NBPF12, NBPF14, NBPF19, NBPF26, NBPF3, NBR1, NCALD, NCAM1, NCAM2,
NCAPD2, NCAPD3, NCAPG, NCAPG2, NCAPH, NCAPH2, NCBP1, NCBP2, NCBP2AS2, NCBP3, NCDN, NCEH1, NCF2, NCF4, NCK1, NCKAP1, NCKAP1L, NCKAP5L, NCKIPSD, NCLN, NCOA1, NCOA2, NCOA3, NCOA4, NCOA5,
NCOA7, NCOR1, NCSTN, NDC1, NDC80, NDE1, NDEL1, NDFIP2, NDOR1, NDRG1, NDRG2, NDRG3, NDRG4, NDST2, NDUFA1, NDUFA10, NDUFA11, NDUFA12, NDUFA3, NDUFA5, NDUFA6, NDUFA7, NDUFA8, NDUFA9, NDUFAB1,
NDUFAF1, NDUFAF2, NDUFAF3, NDUFAF4, NDUFAF5, NDUFAF6, NDUFAF7, NDUFAF8, NDUFB1, NDUFB10, NDUFB11, NDUFB2, NDUFB3, NDUFB4, NDUFB5, NDUFB6, NDUFB7, NDUFB8, NDUFB9, NDUFC1, NDUFC2, NDUFC2-KCTD14, NDUFS2, NDUFS3, NDUFS4,
NDUFS5, NDUFS6, NDUFS7, NDUFS8, NDUFV1, NDUFV2, NDUFV3, NECAB3, NECAP1, NECAP2, NECTIN1, NECTIN2, NEDD1, NEDD4L, NEDD9, NEIL2, NEIL3, NEK1, NEK10, NEK11, NEK3, NEK4, NEK6, NEK7, NEK8,
NEK9, NELFA, NELFB, NELFCD, NELFE, NELL2, NEMF, NEMP1, NEMP2, NENF, NEO1, NES, NET1, NETO2, NEU1, NEU3, NEU4, NEURL2, NEURL3, NEURL4, NEUROD4, NEXMIF, NEXN, NF1, NFAT5,
NFATC1, NFATC2IP, NFATC3, NFATC4, NFE2L1, NFE2L2, NFIA, NFIB, NFIC, NFIX, NFKB1, NFKB2, NFKBIA, NFKBIB, NFKBID, NFKBIE, NFKBIL1, NFKBIZ, NFS1, NFU1, NFX1, NFXL1, NFYA, NFYB, NFYC,
NGDN, NGFR, NGLY1, NGRN, NHEJ1, NHERF1, NHLH1, NHLRC3, NHP2, NHSL1, NHSL2, NIBAN1, NIBAN2, NIBAN3, NICOL1, NID1, NID2, NIF3L1, NIFK, NIM1K, NIN, NINJ1, NINJ2, NIP7, NIPA1,
NIPA2, NIPAL1, NIPAL2, NIPAL3, NIPBL, NIPSNAP1, NIPSNAP2, NIPSNAP3B, NISCH, NIT2, NKAIN1, NKAIN4, NKAP, NKAPD1, NKD1, NKIRAS1, NKIRAS2, NKRF, NKTR, NLE1, NLGN2, NLN, NLRC3, NLRC4, NLRC5,
NLRP1, NLRP4, NLRX1, NMD3, NME1, NME2, NME4, NME5, NME6, NMNAT1, NMNAT3, NMRAL1, NMT1, NNT, NOA1, NOAZFP, NOB1, NOC2L, NOC3L, NOC4L, NOCT, NOD1, NOD2, NOL10, NOL11,
NOL12, NOL3, NOL4, NOL4L, NOL6, NOL7, NOL8, NOLC1, NOM1, NOMO1, NOMO3, NONO, NOP10, NOP14, NOP16, NOP2, NOP53, NOP56, NOP58, NOP9, NOPCHAP1, NOS1AP, NOS3, NOSIP, NOTCH1,
NOTCH2, NOTCH2NLA, NOTCH4, NOTUM, NOX1, NOX4, NOXA1, NOXO1, NPAS1, NPAS3, NPAT, NPC1, NPC2, NPDC1, NPEPL1, NPEPPS, NPHP1, NPHP3, NPHP4, NPHS1, NPIPB2, NPL, NPLOC4, NPM1, NPM3,
NPPB, NPR1, NPR3, NPRL2, NPRL3, NPW, NQO1, NR1D1, NR1D2, NR1H2, NR1H3, NR2C1, NR2C2, NR2C2AP, NR2F1, NR2F6, NR3C1, NR3C2, NR4A1, NR4A2, NR5A2, NR6A1, NRARP, NRAS, NRBP1,
NRBP2, NRCAM, NREP, NRG1, NRG2, NRG4, NRGN, NRIP1, NRL, NRM, NRN1, NRP1, NRP2, NRROS, NRSN2, NRXN2, NRXN3, NSA2, NSD1, NSD2, NSD3, NSDHL, NSFL1C, NSG1, NSG2,
NSL1, NSMAF, NSMCE1, NSMCE2, NSMCE3, NSMCE4A, NSMF, NSRP1, NSUN2, NSUN4, NSUN5, NSUN6, NT5C, NT5C2, NT5C3A, NT5DC1, NT5DC2, NT5DC4, NT5E, NT5M, NTAN1, NTAQ1, NTF4, NTHL1, NTMT1,
NTN1, NTNG1, NTNG2, NTPCR, NTRK1, NTRK3, NUAK2, NUB1, NUBP2, NUBPL, NUCB1, NUCB2, NUCLEOLIN, NUDC, NUDCD1, NUDCD2, NUDCD3, NUDT1, NUDT14, NUDT15, NUDT16, NUDT16L1, NUDT17, NUDT18, NUDT19,
NUDT2, NUDT21, NUDT22, NUDT4, NUDT4B, NUDT5, NUDT6, NUDT8, NUDT9, NUF2, NUFIP1, NUGGC, NUMA1, NUMB, NUP107, NUP133, NUP153, NUP155, NUP160, NUP188, NUP205, NUP210, NUP214, NUP35, NUP37,
NUP42, NUP50, NUP54, NUP58, NUP62, NUP62CL, NUP85, NUP88, NUP93, NUP98, NUPR1, NUSAP1, NUTF2, NUTM1, NWD1, NXF1, NXN, NXPE3, NXPH3, NXT1, NYAP1, OAF, OARD1, OAS1, OAS2,
OAS3, OAZ1, OAZ2, OAZ3, OBI1, OCC1, OCIAD1, OCIAD2, ODAD1, ODAD3, ODAD4, ODC1, ODF2, ODF2L, ODR4, OFD1, OGA, OGDH, OGDHL, OGFOD1, OGFOD2, OGFOD3, OGFR, OGG1, OGT,
OIP5, OLA1, OLAH, OLFML2A, OLR1, OMA1, ONECUT2, OPA1, OPA3, OPALIN, OPRL1, OPTN, OR10J1, OR10J3, OR2M7, OR2T10, OR5AC2, OR5L2, OR6J1, ORAI1, ORAI2, ORAI3, ORC1, ORC2, ORC4,
ORC5, ORC6, ORMDL1, ORMDL2, ORMDL3, OS9, OSBP, OSBP2, OSBPL10, OSBPL11, OSBPL2, OSBPL3, OSBPL6, OSBPL8, OSBPL9, OSCAR, OSCP1, OSER1, OSGEP, OSGEPL1, OSGIN1, OSM, OSR2, OST4, OSTC,
OSTM1, OTOF, OTUB1, OTUB2, OTUD4, OTUD5, OTUD6B, OTUD7A, OTUD7B, OTULIN, OTULINL, OTX1, OVCA2, OXA1L, OXCT1, OXLD1, OXNAD1, OXR1, OXSM, OXSR1, OXTR, P2RX1, P2RX4, P2RX5, P2RX6,
P2RY10, P2RY11, P2RY6, P2RY8, P3H1, P3H2, P3H3, P4HA1, P4HA2, P4HB, P4HTM, PA2G4, PAAF1, PAAT, PABIR1, PABIR2, PABIR3, PABPC1, PABPC4, PABPN1, PACC1, PACRG, PACRGL, PACS1, PACS2,
PACSIN2, PADI1, PADI2, PADI3, PAF1, PAFAH1B1, PAFAH1B2, PAFAH1B3, PAFAH2, PAGR1, PAH, PAICS, PAIP1, PAIP2, PAIP2B, PAK1, PAK2, PAK4, PALB2, PALD1, PALLD, PALM2AKAP2, PALM3, PALMD, PALS2,
PAM, PAM16, PAMR1, PAN2, PAN3, PANK1, PANK2, PANK3, PANK4, PANO1, PANX1, PANX2, PAOX, PAPOLA, PAPSS2, PAQR3, PAQR4, PAQR8, PARD6A, PARD6B, PARG, PARK7, PARL, PARM1, PARN,
PARP1, PARP10, PARP11, PARP12, PARP14, PARP15, PARP16, PARP2, PARP3, PARP4, PARP6, PARP8, PARP9, PARPBP, PARS2, PARVB, PARVG, PASK, PATJ, PATL1, PATL2, PATZ1, PAWR, PAX2, PAX5,
PAX8, PAXBP1, PAXIP1, PAXX, PBDC1, PBK, PBLD, PBRM1, PBX1, PBX2, PBX3, PBX4, PCBD2, PCBP1, PCBP2, PCBP3, PCBP4, PCCA, PCCB, PCDH1, PCDH9, PCDHGA10, PCDHGA11, PCDHGB2, PCDHGB7,
PCED1A, PCGF1, PCGF2, PCGF3, PCGF6, PCID2, PCLAF, PCM1, PCMTD1, PCMTD2, PCNA, PCNP, PCNT, PCNX1, PCNX3, PCNX4, PCSK1, PCSK4, PCSK6, PCSK7, PCTP, PCYOX1, PCYOX1L, PCYT1A, PDAP1,
PDCD1, PDCD10, PDCD11, PDCD1LG2, PDCD2, PDCD2L, PDCD4, PDCD5, PDCD6, PDCD7, PDCL, PDCL3, PDE12, PDE4A, PDE4C, PDE4D, PDE5A, PDE6B, PDE6D, PDE6G, PDE7A, PDE7B, PDE8A, PDE8B, PDF,
PDGFRA, PDGFRB, PDHA1, PDHB, PDHX, PDIA3, PDIA4, PDIA5, PDIA6, PDIK1L, PDK1, PDK2, PDK4, PDLIM1, PDLIM2, PDLIM4, PDLIM5, PDP1, PDP2, PDPK1, PDPR, PDRG1, PDS5A, PDS5B, PDSS1,
PDSS2, PDXDC1, PDXK, PDXP, PDZD11, PDZD2, PDZD7, PDZD8, PDZD9, PDZRN3, PEA15, PEAK1, PEAK3, PECAM1, PECR, PEDS1, PEDS1-UBE2V1, PEF1, PEG10, PELI1, PELI3, PELO, PELP1, PEMT, PEPD,
PER1, PER2, PERM1, PES1, PET100, PEX11B, PEX13, PEX14, PEX16, PEX19, PEX2, PEX26, PEX39, PEX5, PEX5L, PEX6, PFAS, PFDN1, PFDN4, PFKFB3, PFKFB4, PFKL, PFKM, PFKP, PFN1,
PFN2, PFN4, PGAM1, PGAM5, PGAP1, PGAP2, PGAP3, PGAP6, PGBD1, PGBD2, PGBD4, PGBD5, PGD, PGK1, PGM1, PGM3, PGP, PGPEP1, PGRMC2, PGS1, PHAX, PHB1, PHB2, PHC1, PHC2,
PHC3, PHETA1, PHEX, PHF1, PHF10, PHF11, PHF12, PHF13, PHF14, PHF19, PHF2, PHF20L1, PHF21A, PHF24, PHF3, PHF5A, PHF6, PHF7, PHF8, PHIP, PHKA2, PHKB, PHKG2, PHLDA1, PHLDA2,
PHLDB2, PHLPP1, PHLPP2, PHOSPHO1, PHOSPHO2, PHRF1, PHTF1, PHTF2, PHYH, PHYKPL, PI4K2A, PI4KA, PIAS1, PIAS3, PIAS4, PIBF1, PICALM, PICK1, PIDD1, PIERCE1, PIERCE2, PIEZO2, PIF1, PIGB, PIGBOS1,
PIGC, PIGF, PIGG, PIGL, PIGM, PIGN, PIGO, PIGQ, PIGS, PIGT, PIGU, PIGV, PIGW, PIGX, PIGZ, PIH1D1, PIH1D2, PIK3AP1, PIK3C2A, PIK3C2B, PIK3C3, PIK3CA, PIK3CB, PIK3CD, PIK3CG,
PIK3IP1, PIK3R1, PIK3R2, PIK3R3, PIK3R4, PIK3R5, PIK3R6, PIKFYVE, PILRA, PIM2, PIM3, PIN1, PIN4, PINX1, PIP4K2B, PIP4K2C, PIP4P1, PIP5K1A, PIP5K1B, PIP5K1C, PIP5KL1, PIPOX, PIR, PISD, PITHD1,
PITPNA, PITPNB, PITPNC1, PITPNM1, PITPNM2, PITPNM3, PITRM1, PITX3, PIWIL1, PIWIL2, PIWIL4, PJA2, PJVK, PKD2, PKD2L2, PKHD1L1, PKIA, PKIB, PKIG, PKM, PKMYT1, PKN1, PKN2, PKN3, PKNOX1,
PKP4, PLA1A, PLA2G12A, PLA2G15, PLA2G2D, PLA2G4B, PLA2G4C, PLA2G6, PLAA, PLAAT2, PLAAT5, PLAC8, PLAG1, PLAGL1, PLAGL2, PLAT, PLAU, PLBD2, PLCB1, PLCB3, PLCD1, PLCG1, PLCG2, PLCL2, PLCXD1,
PLCXD2, PLD1, PLD2, PLD3, PLEC, PLEK, PLEKHA2, PLEKHA3, PLEKHA7, PLEKHA8, PLEKHB1, PLEKHB2, PLEKHF1, PLEKHF2, PLEKHG1, PLEKHG2, PLEKHG4, PLEKHG5, PLEKHG7, PLEKHH3, PLEKHJ1, PLEKHM1, PLEKHM2, PLEKHM3, PLEKHO1,
PLEKHO2, PLGRKT, PLIN2, PLIN3, PLK1, PLK2, PLK3, PLK4, PLLP, PLOD1, PLOD2, PLOD3, PLP1, PLPBP, PLPP1, PLPP3, PLPP4, PLPP5, PLPP6, PLRG1, PLS1, PLSCR1, PLSCR3, PLSCR5, PLTP,
PLXDC1, PLXNA2, PLXNA3, PLXNB1, PLXNC1, PM20D2, PMAIP1, PMEL, PMEPA1, PMF1, PMFBP1, PML, PMM1, PMPCA, PMS1, PMS2, PMVK, PNCK, PNISR, PNKD, PNKP, PNMA1, PNMA3, PNN, PNO1,
PNOC, PNP, PNPLA2, PNPLA3, PNPLA4, PNPLA6, PNPLA7, PNPLA8, PNRC1, PNRC2, POC1B, POC1B-GALNT4, PODXL, POFUT1, POFUT2, POFUT3, POFUT4, POGK, POGLUT3, POLA1, POLA2, POLB, POLD1, POLD2, POLD3,
POLD4, POLDIP2, POLDIP3, POLE, POLE2, POLE3, POLE4, POLG, POLH, POLI, POLK, POLL, POLM, POLN, POLQ, POLR1B, POLR1C, POLR1D, POLR1E, POLR1F, POLR1G, POLR1H, POLR2A, POLR2B, POLR2C,
POLR2D, POLR2E, POLR2F, POLR2G, POLR2H, POLR2I, POLR2J, POLR2J2, POLR2J3, POLR2K, POLR2L, POLR2M, POLR3A, POLR3B, POLR3C, POLR3D, POLR3E, POLR3F, POLR3G, POLR3GL, POLR3H, POLRMT, POM121, POM121C, POM121L2,
POMGNT1, POMK, POMP, POMT1, POMT2, PON3, POP4, POP5, POP7, POPDC2, POR, PORCN, POT1, POU2AF1, POU2AF3, POU2F1, POU2F2, PP2D1, PPA2, PPAN, PPARA, PPARD, PPARGC1B, PPAT, PPCDC,
PPCS, PPDPF, PPFIA1, PPFIA2, PPFIA3, PPFIA4, PPFIBP1, PPFIBP2, PPHLN1, PPIA, PPIB, PPIE, PPIF, PPIG, PPIH, PPIL2, PPIL3, PPIL4, PPIL6, PPIP5K2, PPM1A, PPM1B, PPM1F, PPM1G, PPM1H,
PPM1J, PPM1K, PPM1L, PPM1M, PPM1N, PPME1, PPOX, PPP1CA, PPP1CB, PPP1CC, PPP1R10, PPP1R11, PPP1R12A, PPP1R12B, PPP1R12C, PPP1R13B, PPP1R13L, PPP1R14B, PPP1R15A, PPP1R15B, PPP1R16A, PPP1R16B, PPP1R18, PPP1R21, PPP1R26,
PPP1R35, PPP1R37, PPP1R3B, PPP1R3D, PPP1R3E, PPP1R3F, PPP1R42, PPP1R7, PPP1R8, PPP1R9B, PPP2CA, PPP2CB, PPP2R1A, PPP2R2A, PPP2R2D, PPP2R3B, PPP2R3C, PPP2R5A, PPP2R5B, PPP2R5C, PPP2R5D, PPP2R5E, PPP3CA, PPP3CC, PPP3R1,
PPP4R1, PPP4R2, PPP4R3B, PPP5C, PPP5D1P, PPP6C, PPP6R1, PPP6R2, PPP6R3, PPRC1, PPT2, PPTC7, PPWD1, PQBP1, PRADC1, PRAF2, PRAME, PRC1, PRCC, PRCD, PRCP, PRDM1, PRDM10, PRDM11, PRDM16,
PRDM2, PRDM4, PRDM8, PRDX1, PRDX2, PRDX3, PRDX4, PRDX5, PRDX6, PREB, PRELID1, PRELID3A, PRELID3B, PREP, PREPL, PREX1, PRH1, PRICKLE1, PRICKLE3, PRICKLE4, PRIM1, PRIM2, PRIMPOL, PRKAA1, PRKAB1,
PRKAB2, PRKACA, PRKAG1, PRKAG2, PRKAR1A, PRKAR2A, PRKCB, PRKCD, PRKCE, PRKCG, PRKCH, PRKCI, PRKCSH, PRKD2, PRKD3, PRKN, PRKRA, PRKRIP1, PRKX, PRLR, PRMT1, PRMT2, PRMT2IP, PRMT3, PRMT5,
PRMT6, PRMT7, PRMT9, PROB1, PROKR1, PROKR2, PRORP, PROS1, PROSER1, PROSER3, PRPF18, PRPF19, PRPF31, PRPF38A, PRPF38B, PRPF39, PRPF4, PRPF40A, PRPF40B, PRPF6, PRPF8, PRPS1, PRPSAP1, PRR11, PRR12,
PRR13, PRR16, PRR18, PRR3, PRR4, PRR5, PRR5-ARHGAP8, PRR5L, PRR7, PRRC1, PRRC2A, PRRC2B, PRRC2C, PRRG2, PRRG4, PRRT1, PRRT2, PRSS12, PRSS2, PRSS21, PRSS27, PRSS36, PRSS41, PRSS55, PRSS56,
PRTFDC1, PRXL2A, PRXL2B, PRXL2C, PSAP, PSAT1, PSCA, PSD, PSD4, PSEN1, PSENEN, PSG6, PSG9, PSIP1, PSKH1, PSMA1, PSMA2, PSMA3, PSMA4, PSMA5, PSMA6, PSMA7, PSMB1, PSMB10, PSMB3,
PSMB6, PSMB7, PSMB8, PSMB9, PSMC1, PSMC2, PSMC3, PSMC3IP, PSMC5, PSMC6, PSMD1, PSMD11, PSMD12, PSMD13, PSMD14, PSMD2, PSMD3, PSMD4, PSMD6, PSMD7, PSMD9, PSME1, PSME2, PSME3, PSME3IP1,
PSME4, PSMF1, PSMG1, PSMG2, PSMG3, PSMG4, PSORS1C1, PSPC1, PSPH, PSRC1, PSTK, PSTPIP1, PTAR1, PTBP1, PTBP3, PTCD1, PTCD2, PTCH1, PTDSS1, PTDSS2, PTEN, PTER, PTGER4, PTGES, PTGES2,
PTGES3, PTGES3L, PTGIR, PTGR1, PTGR2, PTGR3, PTGS2, PTHLH, PTK2, PTK2B, PTK6, PTK7, PTMA, PTMS, PTOV1, PTP4A1, PTP4A2, PTPA, PTPMT1, PTPN1, PTPN11, PTPN13, PTPN18, PTPN2, PTPN22,
PTPN23, PTPN6, PTPN7, PTPRA, PTPRB, PTPRCAP, PTPRD, PTPRE, PTPRF, PTPRG, PTPRJ, PTPRN, PTPRS, PTRH1, PTRH2, PTRHD1, PTTG1IP, PUDP, PUM1, PUM2, PUM3, PURA, PURB, PURG, PUS1,
PUS10, PUS3, PUS7L, PUSL1, PVR, PWP1, PWWP2A, PWWP3A, PXDN, PXK, PXMP2, PXN, PXT1, PXYLP1, PYCARD, PYCR1, PYCR2, PYCR3, PYGB, PYGO2, PYM1, PYROXD1, PYURF, QARS1, QDPR,
QKI, QNG1, QPCTL, QRICH1, QRSL1, QSER1, QSOX1, QSOX2, QTGAL, QTRT2, R3HCC1, R3HCC1L, R3HDM1, R3HDM2, R3HDM4, RAB10, RAB11A, RAB11B, RAB11FIP2, RAB11FIP3, RAB11FIP4, RAB12, RAB13, RAB14, RAB18,
RAB1A, RAB1B, RAB20, RAB21, RAB22A, RAB23, RAB24, RAB27A, RAB28, RAB29, RAB2B, RAB30, RAB33A, RAB34, RAB35, RAB37, RAB39B, RAB3A, RAB3C, RAB3D, RAB3GAP1, RAB3GAP2, RAB3IL1, RAB3IP, RAB40B,
RAB40C, RAB4B, RAB5A, RAB5B, RAB5C, RAB5IF, RAB6A, RAB7A, RAB8A, RAB8B, RAB9A, RABEP1, RABEP2, RABEPK, RABGAP1L, RABGEF1, RABGGTA, RABIF, RABL2A, RABL3, RABL6, RAC1, RAC2, RAC3, RACGAP1,
RACK1, RAD1, RAD17, RAD18, RAD21, RAD23B, RAD50, RAD51, RAD51AP1, RAD51AP2, RAD51B, RAD51D, RAD52, RAD54B, RAD54L, RAD9A, RAD9B, RAE1, RAET1L, RAG1, RAI1, RALA, RALB, RALBP1, RALGAPA1,
RALGAPA2, RALGAPB, RALGDS, RAMAC, RAMP2, RAN, RANBP1, RANBP10, RANBP17, RANBP2, RANBP3, RANBP6, RANBP9, RANGAP1, RAP1B, RAP1GAP, RAP1GDS1, RAP2A, RAP2B, RAP2C, RAPGEF1, RAPGEF2, RAPGEF3, RAPGEF5, RAPGEF6,
RARA, RARB, RARG, RARS1, RASA1, RASA2, RASA4, RASA4B, RASAL1, RASAL2, RASAL3, RASD1, RASGRF1, RASGRP1, RASGRP2, RASGRP3, RASGRP4, RASIP1, RASL11B, RASSF1, RASSF2, RASSF3, RASSF4, RASSF5, RASSF7
